# Escherichia Coli Meningitis

Organism: Mus musculus
Source: Rat Genome Database disease ontology annotations
Evidence codes: IEP expression pattern

A form of gram-negative meningitis that tends to occur in neonates, in association with anatomical abnormalities (which feature communication between the meninges and cutaneous structures) or as OPPORTUNISTIC INFECTIONS in association with IMMUNOLOGIC DEFICIENCY SYNDROMES. In premature neonates the clinical presentation may be limited to ANOREXIA; VOMITING; lethargy; or respiratory distress. Full-term infants may have as additional features FEVER; SEIZURES; and bulging of the anterior fontanelle. (From Menkes, Textbook of Child Neurology, 5th ed, pp398-400)

Genes annotated directly (3):
- Tlr4 (toll-like receptor 4): IEP PMID:12781911
- Tlr7 (toll-like receptor 7): IEP PMID:12781911
- Tlr2 (toll-like receptor 2): IEP PMID:12781911

Identifier: DOID:9000889
Synonyms: Escherichia coli Meningitides
Parent terms: is a Escherichia Coli Infections; is a bacterial meningitis
